microRNA set: positive regulation of necroptotic process (GO:0060545)
Species: Rattus norvegicus
Database: miEAA, GO Annotations indirect mature

microRNAs (2):
- rno-miR-7b
- rno-miR-7a-5p
